Organism: Homo sapiens
Source: DoRothEA, low-confidence levels D and E
Confidence scale: A (highest, curated) to E (lowest, predicted from motifs or co-expression)

Confidence E, negative mode of regulation (1):
SERPINC1

Confidence E, positive mode of regulation (873):
BCCIP, ADCY9, PRMT7, CDIP1, ANAPC5, RAG2, CTDSP2, CCDC74B, MARVELD1, TBC1D16, SLC30A6, E2F1, MANBAL, UTP3, ABCA3, DHX8, TPPP, KGD4, RABGGTB, ACSL4, IDE, SCARB1, EPHB6, SLC12A6, MEGF8,
PIGC, PDCL3, PIGW, DNAH2, ASB1, SIX5, SETD1B, LRRC2, SLC27A1, STK38L, SEH1L, LY96, PFKM, SLC25A16, ZBED2, MLXIPL, SLC12A9, NPTXR, VPREB3, TMEM214, SRPRB, ZNF618, TPRG1L, MAP2K2, SEPTIN6,
DPP8, CXorf66, MARVELD2, CKB, ZNF626, PYGM, PRELID3A, MROH8, DLGAP4, ACIN1, DYNLL2, PYGB, SYCP2L, TPM3, CAMSAP3, TSPAN9, DBP, SSH3, KLHL21, FPR2, CYTH1, MTUS2, GSTK1, PRX, PLCD1,
SAC3D1, THUMPD3, ATP6V0A1, NEMF, SOBP, PGAM4, UBE2N, HLF, DENND2D, KIAA1217, TNS1, SOX13, BRF2, RNF138, CGA, RPRD2, ALAD, AGAP1, FCHO1, LIG1, IL1RAP, MIER3, DPF2, TRIM63, TNFRSF17,
GAA, PDZRN3, PRXL2B, SHBG, NOP2, PSEN2, RRP7A, TNRC6A, TMEM8B, CLCN4, UBR7, CDKN3, PBX1, RXRA, ACACB, CNBD2, CBX7, ESD, CCDC106, NYNRIN, PACS2, FNDC3A, KCNA2, RETN, ADD1,
COMMD7, RBM39, GCDH, RNF149, KLHDC3, RNF212B, CEP164, DNAAF1, CTDSP1, ZNF69, UBE4B, ARHGEF9, ATRAID, ANKS1A, NAA15, PDLIM1, SAP30L, CNEP1R1, CLPB, MAPRE2, CA13, ZSWIM9, RNFT1, FAM151B, GPR3,
NUDCD3, TUBA1C, USP19, PPP1R1A, RNF185, OR2G3, ATP13A2, DIXDC1, SRSF3, TECPR1, TARS1, PDE4C, CYP27B1, MRPS31, MAN2B2, SERPING1, ABCD1, RAB17, IDI1, KCNIP3, KCNB1, UCHL3, TPPP2, SLC17A2, ABHD3,
MTSS2, CEP250, DNMT1, CLSTN1, TSHZ1, TRPV2, NFIX, SUN1, CC2D2A, HNRNPUL1, JADE2, THAP4, MAP4K2, ARHGEF37, MAPK3, MRGPRF, CLYBL, HDHD3, MDM2, SLC35E2B, CBX6, MATK, TNRC18, GMPR, HERC2,
DDX21, SMIM14, RPS6KA1, NOP58, RHBG, UTP4, CEP68, PKD1, PPA1, ATP6V0E1, LLGL2, PIEZO2, ZNF83, PLXNB1, DCTN1, NPEPPS, PLD1, VPS26B, FYB2, ZER1, RCBTB2, CDK11B, ZFTA, THOC2, WFS1,
GSPT1, NFIC, BORCS7, CYBB, TFG, PTPRJ, WASF2, SASS6, TAF6, CCDC159, PPARD, RAB42, SNTA1, MAMDC2, SLC22A4, C20orf173, AKT2, ILF2, IRF4, PTPRS, VPS51, HROB, MLST8, KIFC2, HDHD5,
PHAF1, SLC1A5, TMEM221, CLCN7, GRHL1, PLEKHG3, QSER1, DNASE1L1, SLC30A7, UBE2D4, LAMA1, THOP1, SLC18A1, RAI2, ZNF500, ISCU, NEO1, BCAS3, DHRS9, HIRIP3, MPHOSPH6, TMEM129, CCDC136, DCAF8, HMGCR,
DEFB123, CHRM5, MGARP, HSH2D, EXOC3L2, PITPNM3, ARHGEF25, CTSF, NADSYN1, HYKK, RRP12, PPP1R26, PIK3IP1, SCMH1, CC2D1A, CELF5, MARCHF2, ASXL3, TBC1D2B, ST3GAL3, CCDC170, R3HCC1, FAM90A1, PEAR1, TSR2,
UBL4A, GPATCH1, SERP2, KHK, POR, LDB1, PTPRA, OBSL1, CCDC102A, NRBP1, RPL18A, CAMTA1, OGDH, SLC28A3, SARS2, PDE4DIP, DDX42, FSD1, NRG2, AGAP3, RBFOX2, MYH13, ARVCF, ABTB1, TSLIG3C,
HIF3A, DCAF13, ARIH2, NFE2L1, SLC2A5, GNL2, CRLF2, DAGLB, DSEL, SLC22A8, SNX21, NCAN, VAMP2, GLG1, RNF144A, SLC44A2, PARP12, BCL9L, AAGAB, GMEB2, PIP4K2B, FBXL14, KLHL33, C3orf18, GPR160,
NUP160, ARF4, IPPK, POLR3GL, ZBTB22, TAF7L, SLC5A11, SRCAP, MEF2D, C6orf89, RIMBP3C, SORBS3, UROD, SNAPC2, AGBL5, PRSS38, ZFTRAF1, FAM149A, TBL1X, STK36, TMEM205, SHISA4, INTS4, CNNM3, DCAKD,
HIP1, APBB1, B4GAT1, UQCRC2, RECK, ZBTB4, OR7G2, DSTYK, TRIM22, PRR14L, AGPAT3, BCO1, DMWD, METTL1, SMG6, FOXO4, CISD1, MED24, TESK2, FKBP11, CBX1, PLD3, RIMBP3, FGFR1, SLC16A2,
LARGE1, RPF2, P2RY8, RHOBTB2, ZNF775, TSC2, IFT38, TACC2, DUS3L, UBTF, GRAMD1A, GDPD5, DVL2, DHRS13, ZBED3, ADCY5, DNAJC2, SYCP3, ABCC1, TMEM44, DNAJC25, FNDC3B, MNMIP1, KLC4, GLI2,
TOB2, MLLT1, GLT8D1, CNRIP1, CELA3A, TNS2, TOMM7, INPPL1, COL28A1, CORO7, LAS1L, ZFYVE1, NDE1, HTR1F, PTPN2, PITPNB, CTPS1, PUM3, WAS, ABCG5, FAXDC2, PEDS1, PATZ1, PCDH9, OR8S1,
POLN, TMEM190, PLXNB2, KCNQ4, PRR12, PPP1R3G, IQCK, MAML3, CTF1, BCAT2, SERPINB1, C1QA, TRIM34, CAND2, TRMT112, LRIG3, PLCD3, FRMPD1, PHLDA1, EML5, NR1D1, CDK11A, MAST3, APLP1, GPRC5B,
ATM, GNA11, PRRG3, TRPM1, CAPZA1, RCAN1, RUSC2, ABLIM1, BEND5, CAT, RPL22L1, AAMDC, ARL3, SMARCC2, CDS2, DMPK, COQ8A, TMEM217, TMEM25, KRT25, ITPK1, RFC1, TMEM94, CC2D2B, TRAPPC9,
ERGIC1, LDOC1, MTMR6, DHX40, ZMYND8, TMEM184A, EVPLL, FKBP5, HACL2, ICAM2, ARPC3, NUDT16L1, RAB5B, MSH2, RETSAT, NFKBID, TLN2, FAM168A, HERC1, USP4, YIF1B, PMS1, NGLY1, CCND3, ABR,
DNAAF9, E2F3, LILRA4, ALDH3A1, WIPF3, FRS3, TOP1MT, THAP11, PTPRU, NKRF, AKIP1, TEF, TNFSF12, SMARCD2, PLD6, WDR77, ZNF362, RNF150, FOLR3, SLC11A2, CCDC183, DIP2C, STON1-GTF2A1L, TMCO6, ADSL,
CYCS, DIO1, RTL5, EFCAB5, FXYD6, SLC3A1, GLB1L, BAZ1A, NDUFV2, MSR1, YY2, CTIF, WFIKKN2, NSD1, ZMYM3, MXD4, AGPAT5, FDFT1, MYO1C, VKORC1L1, FAM120A2P, RADIL, PTGDR2, RPS6KB2, OR2G6,
NYAP1, PPARA, CD22, JMJD1C, SLC25A23, TAF13, PTCH1, PRKCA, SERPINB2, PLSCR1, DDIT3, ERI1, SEPTIN4, THEM5, SF3A3, CATSPER3, RPL19, DST, NR2F2, RIOK1, DNAJB1, LINS1, ZNF239, TRMT6, GGCT,
ABHD8, HIF1A, FAM53B, FAM50B, ACTR3, FKBP8, TRIM69, RNF216, CR1L, ADAMTSL5, SLC35B2, EVC, DENND1C, SYDE1, LRP5, NAMPT, EIF4E, IFI27L1, FSBP, CAMK1, MVB12B, HDAC5, ZAN, TMEM265, RILPL1,
PPP2R5D, PNP, KIAA1614, ZNF541, VOPP1, S100A10, XPO7, C2, POMGNT2, MYOF, EPB41L1, CFAP74, GPX4, DAG1, TMEM92, PLEKHM1, IL36R, ZNF687, VPS37D, FOSL1, VMP1, CDON, ARHGAP35, MRPL10, PCYOX1,
TMEM9, DMTN, ENG, PLA2G15, CNNM4, FANCD2, PPP2CA, RAB3D, ARHGEF17, HECTD4, ZNF771, ECH1, SOX12, GNL3, TMEM185A, SCRG1, CCDC127, PDZD7, MAK16, DGCR6, THAP12, SLC25A42, CNN2, ZNF184, TMX1,
IVNS1ABP, EDA, ARSD, ZNF395, CSRP1, GK, CIDEC, SPMIP10, DEFB129, BAHCC1, NOP16, PRAMEF20, TSPAN15, DTNB, NEURL1B, ATP1A2, TMEM109, PAF1, KIF1B, RCC1L, WNT11, BCAM, GSTM4, EFHB, SNX33,
TMEM134, BRD8, CORO6, TIAM2, KIF17, BCL2L13, DNAJB12, PRPSAP2, MED18, MRPS14, LUC7L, PINK1, RTL8A, TRIM5, COA3, AIF1L, TBC1D24, PPIL3, GPD2, MB, C5AR2, TAB1, CBX4, NUDCD1, NICN1,
SALL2, ITGB7, SLC29A1, SEPTIN12, EGFR, INPP5A, ZNF438, SRP19, KRT78, NANS, LSM12, IQSEC1, RRAS, H2AC16, KANK2, CAVIN1, ZMYND10, CCDC8, SLC24A1, PELI3, FOXJ2, FCHO2, TNS3, SLC50A1, LTV1,
SLC71A2, NIFK, LTB, EHD2, DNASE2, SELENOW, AHDC1, STIM1, CRTAP, PIK3R5, NDN, TIGAR, DNAJB11, KIAA2012, PHB2, TMEM200B, TFAP4, RNF130, PDCL2, PTH1R, ERBB2, SACK1A, ARRB1, YPEL1, MAPK1,
ZMAT5, NCDN, LRP3, EHMT2, STING1, TMEM240, HPRT1, GREB1, MAIP1, ZNF341, SPDYE6, MAF1, SUSD1, AHNAK, FGD3, ZNF177, PMM2, ARPC5L, SMARCAL1, LY6G6F, ARHGAP17, AMIGO1, MAP4K1, CCDC92, DRICH1,
LZTS2, ZSCAN9, NDRG2, NIPAL1, AFAP1, VSTM4, CLIP3, YARS1, LAMB2, CIZ1, PDK2, LYNX1, MON1A, TMC1, CCDC9B, THAP8, LPO, ALDH4A1, FAM171A1, TASL, RYR1, RERE, PPM1M, MANBA, CYP2U1,
PDCD5, POMT1, KANK3, SMIM13, MTA3, ADGRL1, MT1HL1, ZNF853, AKAP1, FXYD1, EPHX1, NOL10, NUMA1, CDKN1C, HDAC11, MRAS, RSPH10B, WDTC1, ERCC3, BRD3OS, DGCR2, EMC1, DBF4, NELFCD, MARF1,
PKN1, KPNA1, KLHL22, NOC3L, CAMK2G, VPS11, UPP1, NDRG3, CD99L2, ZHX3, UFM1, DYNC2LI1, ANAPC11, SEC14L2, SPTBN1, SLC13A3, PRDM11, NCOR1, BRD3, ATAD5, GTF3C2, C17orf75, HEBP1

Transcription factor: THRA (thyroid hormone receptor alpha)
